# PATZ1 (POZ/BTB and AT hook containing zinc finger 1)

Organism: Homo sapiens
Source: ChIP-Atlas target genes
Method: ChIP-seq peaks within 1 kb of the transcription start site, averaged over public experiments; at most 1,000 genes are listed

Genes ranked by mean peak score (1000):
WDTC1, NAPA, SRCAP, LOC730183, ECI1, BCL2L1, ST3GAL2, ZFP14, USP32, IFT52, NUCKS1, CTDP1, DDX23, TOR1AIP1, OGDH, STARD4, THRAP3, RCOR3, DPY19L4, UBE2Q1, KCTD2, ATP5PD, UBL3, SEC22C, NKTR,
PAK2, ACTR3, PGM2L1, CCNI, RPL24, OSMR, WDR74, SEPTIN11, CLP1, LDHA, BTBD1, DNMT3A, CCDC88A, TRNAU1AP, TAF6L, CGRRF1, TGIF1, ZNF384, ANP32B, PPIG, NFKB2, ZBTB4, POLR2A, ULK4, C21orf91,
TNRC6A, RMDN2, PRDX1, CIMIP5, LOC101928764, GFI1B, NR2F1, ZFP30, PITPNB, MPZL3, SSR4, IDH3G, ATF7-NPFF, ATF7, HNRNPR, MZT2A, CDKN1B, LRP6, NEURL2, CTSA, TBCEL-TECTA, TBCEL, REX1BD, STK35, PIP4K2B,
AFF4, SUPT3H, NDUFV3, CRABP2, ZNF787, RBFOX2, MTF2, SH3RF2, TBC1D13, RUFY2, CZIB, SLC2A1, LARP1, LPIN2, NPAS4, PATZ1, SLC35B2, CAND1, COIL, LATS1, SSH2, EFCAB5, CD164, IST1, C1orf174,
BRAF, FOXN2, RNF43, VIRMA, EDC4, BAZ2A, CDK4, BHLHE40, FCHO2, SHBG, SAT2, HNRNPA0, PSRC1, ST3GAL5, UBXN4, PPP2R5B, EIF4E, PTPN4, EP300, SIRT1, ZMPSTE24, SRPK1, PCDH9, RAB8A, ATP7B,
ALG11, HECTD2, SAMD4A, DNAAF2, EIF2D, BLOC1S1, MLST8, PHF19, ANKRD28, TNIP1, UGP2, PELP1, SIRT4, ZNF33A, ANAPC11, ALYREF, YTHDF2, DNAJC22, DNAJB2, ARHGEF12, ATXN1L, PRKN, PACRG, CNOT8, IQGAP2,
ZNF335, FIS1, SLC41A1, MLF2, TMEM198, CHPF, SIRT2, NFKBIB, SF3B5, WSB1, TSLIG1, RBBP4, UBE2B, CDKL3, PRKAR1A, RBX1, SLC35A1, ZKSCAN5, MON1B, LINS1, ASB7, HNRNPUL1, GINS3, MPC2, DCAF6,
GOLGA5, METTL21A, STXBP5, TET1, ADNP, PANK3, ERBB3, ZCWPW1, MEPCE, MARCHF7, PHIP, ADPGK, MAP1LC3B2, YWHAZ, STK32C, LRRC27, ALAD, TMTC4, HBS1L, FLOT1, ZNF367, ABCB10, STMP1, TPK1, GFOD2,
DORIP1, IQSEC3, TNFRSF12A, DSTYK, NFIA, TMEM245, ITSN1, CRYZL1, AJUBA, HES1, PVR, NCOA4, COQ10B, MBD6, MUL1, HEY2, ARRB2, UBE2L3, PARP2, KDM3A, WHR1, DXO, SKIC2, PPP3R1, NELFE,
CALR, RBMS1, SEC24C, ZNF140, HNRNPLL, RBM7, C11orf71, BRD10, PRKACB, SRSF1, RNF31, PSME2, ZBTB37, SEZ6L2, IRF9, ASPHD1, GDPGP1, CIB1, RAB11A, PAN3, XKR7, RNF213, SMPDL3A, TBC1D16, CCDC40,
PLPP1, PDP2, VCF1, MTNAP1, MTHFSD, SPOP, SETX, NUTF2, CENPT, PXDC1, STK39, GABPB2, PIAS3, ARHGAP19, AP1G2, GPSM3, ZNF529, ZNF382, CASP2, NFE2L2, DDX59, ELF2, ZNF410, NRSN2, FAAP20,
TTBK2, ALDH3A2, KPNB1, FBLN1, CD63, PLXNB1, CPPED1, ILF3, HSP90B1, NRL, ERF, GOPC, FAM117A, ANKS1A, NAMPT, ISL2, PIK3R3, ATG14, ASXL1, DZIP3, CIP2A, LRRC37A3, ADGRL1, ATL2, PGRMC2,
SPATA9, RHOBTB3, DISC1, KAT2B, CDIP1, BCL2L2-PABPN1, BCL2L2, TIGD1, EIF4E2, BRWD1, DKK1, CYLD, USP22, COTL1, UBQLN4, DICER1, SLC19A2, HIF1AN, OSBPL9, DNA2, MAPK1, LGALS1, CIB2, SYMPK, MIB2,
DYRK1A, ZNF805, PSMC4, METAP1, FNDC3B, USP27X, OSBPL7, BRD2, ALDOA, KAZALD1, PPP1R12C, SP1, ACYP2, PLA2G15, CTDSP2, STAT6, MAP3K3, C6orf89, RCAN1, PMEPA1, CAMK2D, MRGPRX3, MDM2, PDK1, TTC17,
TSNAXIP1, RANBP10, ZNF205, NRAS, LLGL2, TSC22D4, TSGA10, C2orf15, FBXO11, SLC68A1, KIF3B, C11orf91, ISCA1, ZFP69B, FCSK, MNT, LOC390877, GTF2F1, KLHL32, MRPL58, GTF2IRD2B, STAT1, LGMN, POGZ, QPRT,
FAM234A, ZNF511, TUBGCP2, TAF11, C1QL4, SLC39A11, TGFBR3, NRBP1, SPAG16, NAA60, GRIPAP1, POLR2J3, COPS7A, DNAJB12, SLC20A1, PIKFYVE, S100A2, FAM219B, CLTC, ACIN1, CCDC86, DCAF11, ZNF524, FIZ1, DYRK4,
HEXIM2, VPS37A, NUP155, CNOT7, LDB1, CDC14B, AHNAK, SEPTIN9, RNF40, CFAP119, KCNH8, SLC22A4, TSLIG3C, ATP2B1, LMNA, GAPDH, REL, RUVBL1, HTR5A, WDR26, SVIL, SERPINB1, KPNA2, ZNF747, PSAP,
PLPP5, DHRS4, PPIC, MBOAT7, SYNCRIP, LNPEP, DNAJB4, KMT2A, PLPBP, ENTPD6, HGS, CDS1, ARL16, CYP1A1, DMXL2, DDX3X, SFXN2, ARL3, SYNJ1, C1GALT1C1, DLX4, MANSC1, GADD45B, C17orf113, ATXN3,
DNAJC27, GTF3C2, RPS19, ZBTB40, PYGO2, LOC101928120, SIAH1, MTF1, EIF5, EMP2, KIF7, CLIC4, VPS26C, SLU7, SLC7A5, NEIL1, CTF1, VAT1, KBTBD7, ZNF571, ZNF540, KHSRP, GGPS1, ARID4B, IPO8,
DHCR24, JUNB, HAAO, MAZ, RRAS, ETS2, YJU2B, BLMH, GABARAP, CAMKK1, EXOC6B, EEIG1, RAB1A, MTRNR2L2, FOXA3, ELP1, ABITRAM, TMEM38A, SMIM7, SLC25A42, WFDC3, HNRNPL, DNTTIP1, MPG, MED25,
GNAS, ZNF768, ELP5, CTDNEP1, WASHC5, NSMCE2, PCGF1, TFCP2, HEXB, STX16, ARF3, STX4, SMO, TMEM186, PMM2, CUL4B, LSR, TRAPPC9, PHACTR4, NFKBIL1, LIG4, ATP6V1G2, ASB8, ABHD13, ZNF653,
MERTK, TPTEP2-CSNK1E, CD302, C7orf25, PDE8A, AP3S1, ANKRD36, ACBD3, RAPGEF3, DMTN, MTPAP, SLC19A1, SLC25A45, PTK6, EHD1, TTC38, GART, BZW1, PINX1, ORC4, MBD5, IRF2BP1, HSPE1-MOB4, HSPE1, HSPD1,
DDX10, SHCBP1, EXOC7, ZNF284, SNUPN, RILPL1, MTHFR, CLCN6, PPP2R1A, DSP, CALCOCO1, GLTPD2, CNEP1R1, NDUFAF4, CREBRF, YWHAB, GATAD1, PEAK1, HMG20A, MAGED2, SPATA24, P3H1, C1GALT1, OARD1, NFYA,
ARHGEF10, GGA2, MOV10, CNPPD1, MYL6B, RALY, C14orf119, MRPL44, LAMTOR4, HOXB9, STAG1, NCAPD2, MRPL51, MAD2L2, AHI1, KMT2E, TRIM52, FAM131B, TRIAP1, ZNF594, DPF1, CEMIP, APOL1, ZFP36L1, CTNNB1,
HACE1, EDC3, ABI2, ZBTB45, EIF2B2, PTCH1, DGKD, UBFD1, EARS2, GPSM2, ZNF740, CSAD, ACTR6, SPRYD7, ZFAND3, AVPI1, PERCC1, GPR142, RTKN, FAAH, TMEM219, PANK2, ZYX, TXNDC17, NDE1,
MARF1, KIAA0753, PCM1, ZNF425, ZNF398, TGIF2, RGS9, CLPP, VPS13A, TFRC, OTUD7B, DTD2, RBM15, PPIA, FAM53C, CDC25C, EIF4A1, MEMO1, HEXA, NFKBIE, PLCG1, TRIM56, IL4I1, CAMLG, SPDYE14,
SPDYE10, CHD4, TJAP1, SLC22A23, ZNF180, MAP4, CPT2, ACOT7, SMG9, CELSR3, METTL9, AADAT, FKBP5, ZFYVE16, HFM1, HDAC5, AZIN1, ZC3H4, TFR2, MAP3K10, SLC25A53, LCORL, KCNH1, GSPT1, PROSER3,
HSPB6, C14orf93, ATP23, EZR, TCIRG1, HPCA, ACTN1, FAM8A1, PBX2, PLEKHH3, PCBP2, FOXD2, CAVIN1, UTP14A, ARID3A, ZNF341, AFG3L2, CRLS1, SYDE2, TRIP12, FBXO36, ROCK2, EGLN2, PHLDA3, JUN,
DENND4A, TTC3, PIGP, PGK1, HCFC2, GLT8D2, ZNF687, TZMP1, CCDC134, CUX1, TOPORS, ARPP19, PTP4A2, DYRK1B, BRF1, ING2, AURKAIP1, AFTPH, CX3CL1, NHLRC2, DCLRE1A, RBCK1, COX20, LAMTOR2, TAF9,
RAD17, AK6, PMEL, HSPA8, CDK2, PRR3, DPYSL3, CARMIL3, ARL4D, HADHB, HADHA, E2F3, MARCHF8, SLCO4C1, CDC42EP4, TRIB1, APH1A, ERLEC1, ASB3, ST3GAL3, TGIF2-RAB5IF, ZNF862, SLC43A1, UBA52, ELOC,
SALL2, PCBD1, FLT3LG, PGPEP1, DNAJC6, TMT1B, HDAC2, ZFP36L2, ATXN7L2, ANTXR1, BCAT1, YEATS4, SDCCAG8, CEP170, POLR3E, CELF6, RNF220, MYL6, ZFP64, DEXI, GPT2, ZCCHC3, RCC1, NCOA2, EIF4A2,
CHD3, MOB1B, SERPINI1, PDCD10, CUL3, GNAI2, TRAK2, STRADB, PPL, FGFR4, SZRD1, ZNF644, SIL1, HAPSTR1, MAP3K8, SLC35A5, EXOG, ATG3, DRC8, VEZF1, SEC23A, C1orf115, FNDC3A, PAFAH2, MKNK2,
TAGLN2, NEDD1, GALNT4, HSPG2, APOC3, EIF4G3, TUBGCP3, NTRK1, ATF3, SNAI1, RFXAP, TBCC, GGH, BICRAL, ATP1B1, ARFGEF2, IPMK, CISD1, KANSL1, TST, MPST, TYK2, ADSS2, DLGAP4, RCOR1,
KRT8, GPANK1, CSNK2B, ARHGEF17, TCF7L2, RBMXL1, KYAT3, PYROXD2, ZEB1, SHC1, EIF2AK4, IL11RA, IKZF5, ACADSB, CENPS-CORT, CENPS, EIF3C, NUCB2, TGFB1, TUBG1, RETREG3, ROM1, EML3, SPRED1, ANKRD36C,
USP9X, TADA3, HEBP2, ARPC4-TTLL3, ARPC4, ZNRF2, IDH1, SSBP3, DCAF7, ZNF821, PRTG, SS18L2, MAPKAPK3, GPX1, SPRYD4, NCKAP5L, HEXIM1, AKT2, PNRC1, HLCS, GATA2, PLIN2, EXD2, ENO1, TPT1,
LRCH1, HMGN3, YWHAQ, DPY19L2, LEMD2, GGA1, EIF4ENIF1, PPM1K, ACBD6, MEF2D, HNF4A, PACS2, FAM241B, CD55, SIX5, MAP3K2, SOCS5, WDR43, CYP20A1, RSPH3, DBI, C2orf76, SMIM14, ZBTB43, RAB5A,
EFHB, KCNJ4, ARHGEF7, STXBP6, ZBTB14, RPE, BARHL1, FOXP1, ZNF579, TPM4, RDH14, GINS1, CEBPA, ATXN2L, XKR6, POU3F1, ACTR8, GSTO1, TBC1D22A, SRSF2, PCK2, MFSD11, ZNF233, USP15, SMPD4,
MZT2B, DNMT1, CNOT2, ZNF3, CETN3, YBEY, MCM3AP, GNL1, FMNL2, NFATC4, RUFY3, COX5A, CALM2, SQOR, SLC29A2, SERTAD3, NCR3LG1, ZBTB42, SND1, TP53I13, NDUFB3, HYCC2, B9D1, GPKOW, USP34,
NAPB, PNISR, TSEN34, XRCC6, DESI1, VPS37B, IPO4, SLC38A2, MTIF2, HIP1, FBXO7, PGLS, KAT6B, ZNF48, TMEM116, ING3, ERP29, FAM161B, COQ6, CPSF6, ERAL1, C8orf76, UBR4, CHST13, PIAS4,
HMGA1, WEE1, EXOSC10, TGFA, CRTC1, ETV4, C2CD5, BAZ2B, NOAZFP, TMEM181, CCDC107, AKTIP, CISH, ADAM17, NFATC3, EPM2A, SLC35E4, CTNNA1, ATXN7, ZNF217, PRMT1, NUBP1, REXO4, FMC1-LUC7L2, FMC1
